# uridylyltransferase activity

Organism: Mus musculus
Source: Gene Ontology annotations
Aspect: molecular function
Evidence codes: IDA direct assay; IEA electronic annotation; IMP mutant phenotype; ISO sequence orthology; ISS sequence or structural similarity

Catalysis of the transfer of an uridylyl group to an acceptor.

Genes annotated directly (5):
- Ugp2 (UDP-glucose pyrophosphorylase 2): enables, IEA
- Uap1l1 (UDP-N-acetylglucosamine pyrophosphorylase 1 like 1): enables, IEA
- Uap1 (UDP-N-acetylglucosamine pyrophosphorylase 1): enables, IEA
- Tut7 (terminal uridylyl transferase 7): enables, IMP PMID:28792939; ISS; IEA; ISO
- Tut4 (terminal uridylyl transferase 4): enables, IDA PMID:28671666; IMP PMID:28792939

Further genes annotated to more specific terms (2):
Galt, Tut1

Identifier: GO:0070569
Synonyms: uridyl transferase activity; uridyltransferase activity
Parent terms: is a nucleotidyltransferase activity
Child terms with annotated genes: UDP-N-acetylglucosamine diphosphorylase activity (2); UDP-glucose:hexose-1-phosphate uridylyltransferase activity (1); RNA uridylyltransferase activity (3); UTP-monosaccharide-1-phosphate uridylyltransferase activity (1); UDP-N-acetylgalactosamine diphosphorylase activity (1)
